Organism: Saccharomyces cerevisiae
Source: YeastEnrichr library WikiPathways 2018
Set type: genes taking part in a curated pathway

Genes (32):
FUM1, MDH3, PDA1, CIT2, MAE1, CIT3, PYC2, CIT1, IDP1, KGD2, MDH2, SDH4, ACO2, SDH3, LAT1, SDH2, SDH1, KGD1, LPD1, ACO1, IDH2, MDH1, PDB1, PDX1, DAL7,
MLS1, LSC2, IDP2, LSC1, IDH1, PYC1, ICL1

Gene list: TCA Cycle WP490
